response to activity
Gallus gallus, Gene Ontology annotations

Any process that results in a change in state or activity of a cell or an organism (in terms of movement, secretion, enzyme production, gene expression, etc.) as a result of an activity stimulus.

Identifier: GO:0014823
Parent terms: is a response to stimulus
Child terms with annotated genes: response to muscle activity (6)
Aspect: biological process
Evidence codes: IEA electronic annotation; ISS sequence or structural similarity

Genes annotated directly (4):
- BLOC1S6 (biogenesis of lysosomal organelles complex 1 subunit 6): involved in, IEA
- CRY2 (cryptochrome circadian regulator 2): involved in, IEA
- GCG (glucagon): involved in, IEA
- IL6 (interleukin 6): involved in, ISS

Further genes annotated to more specific terms (6):
MYOG, CAPN3, FN1, ITGB1, A0A8V0ZI40, RYR2
